Structure: spinal nerve plexus
Species: Mus musculus
Database: Alliance of Genome Resources curated wild-type expression
Identifier: EMAPA:16987
Parent terms: part of spinal component of peripheral nervous system
Child terms with annotated genes: brachial plexus (27); lumbosacral plexus (246)
Aspect: anatomical structure

Genes expressed here (12):
- Atxn7 (ataxin 7): (TS25, immunohistochemistry) PMID:12039035; (TS23, immunohistochemistry) PMID:12039035
- Cntn2 (contactin 2): (TS23, immunohistochemistry) PMID:8089271
- Lrrtm1 (leucine rich repeat transmembrane neuronal 1): (TS23, RNA in situ) PMID:21267068
- Nefh (neurofilament, heavy polypeptide): (TS17, immunohistochemistry) PMID:25710467
- Nefm (neurofilament, medium polypeptide): (TS19, immunohistochemistry) PMID:26238020; (TS19, immunohistochemistry) PMID:10887087; 1 more
- Ngfr (nerve growth factor receptor (TNFR superfamily, member 16)): (TS17, RNA in situ) PMID:30524266
- Pdc (phosducin): (TS23, RNA in situ) PMID:21267068
- Prg4 (proteoglycan 4 (megakaryocyte stimulating factor, articular superficial zone protein)): (TS23, RNA in situ) PMID:21267068
- Ptprj (protein tyrosine phosphatase receptor type J): (TS19, RNA in situ) PMID:9823776
- Ret (ret proto-oncogene): (TS19, RNA in situ) PMID:12759189
- Scg3 (secretogranin III): (TS23, RNA in situ) PMID:21267068
- Sox10 (SRY (sex determining region Y)-box 10): (TS19, RNA in situ) PMID:9760192

Further genes annotated to more specific terms (250):
Rnf10, Capn7, Vwa1, Mapk8, Ctdp1, Wnt2b, Ctdspl, Prkcq, Tmem184b, Actg1, Slc39a7, Plin4, Lmbr1l, Id3, Sema5a, Ryr1, Ntrk2, Slc9a6, Stmn1, Scn2a, Adgre5, Adipor2, Fzd8, Cyren, Prelp,
Ppm1g, Yy1, Egfr, Tfap2c, Ndrg1, Prph, Lama4, Mid1ip1, Il6ra, Rabl6, Phpt1, Thy1, Zzef1, Sbf2, Ppm1f, Wtip, Rdx, Acvr1, Adgrg6, Dnajb5, Pak4, Pak3, Grik5, Axl, Pax3,
Foxk2, Fscn1, Ptch2, Cdkn1a, Pak2, Fam167a, Col28a1, Med12, Itgb8, Morc2a, Inpp5e, Esrra, Sparc, Eps15, Ranbp2, Antkmt, Rhoa, Mmp17, Ppp1r12a, Fnta, Pak5, Tubb3, Fth1, Notch3, Il33,
Lrrc8a, Tuba4a, Tgfbr1, Bdnf, Tfap2a, Tnnc2, Mettl28, Psmf1, Adra2a, Megf9, Gkn1, Cntnap1, Gnpda2, Chl1, Nxn, Fzd4, Atp2a1, Iws1, Jun, Stam, Grk5, Scn8a, Epha4, Id2, Tpt1,
Opcml, Pak6, Nefl, Slc16a7, Fig4, Klf9, Fzd1, Mbp, Id1, Slc16a1, Zhx3, Fabp3, Scn3a, Gsk3b, Spock1, Hacl1, Tsg101, Ntmt1, Ighmbp2, Ntmt2, Epha7, B3galt2, Nin, Lef1, Mapt,
Rac1, Cd248, Plp1, Vps39, Emp3, Adamts15, Dock7, Ube2j1, Cilk1, Nrg1, Arih2, Nell2, Caskin2, Rgs4, Dpm3, Dbn1, Pfkfb4, Eno2, Uchl1, Mat2a, H3f3b, Casq1, Lpar3, Adamts5, Gjc3,
Ddit3, Cntnap2, Gfap, Id4, Rgs5, Thbs1, Dctn2, Ednrb, Acvrl1, Vti1a, Atp8a1, Cyth1, Lama1, Nudt14, Erbb3, Nfatc4, Fzd2, Coro1a, Tgfbr3, Syne3, Gpr20, Metrn, Lif, Mtmr2, Cdc42,
Casp12, Prss12, Synm, Celsr2, Negr1, Adgrb2, Lamc1, Lum, Erbb2, Ch25h, Akt1, Cox15, Kifc2, Afap1l2, Nrip3, Hgs, Kcna1, Slc16a3, Sema6c, Cxcl12, Inf2, Lama2, Ube3c, Casc3, Ap4e1,
Thbs4, Prx, Calca, Gja10, Pou3f1, Cdk9, Lats2, Gjc1, Plcb3, Dmp1, Med12l, Fndc3b, Fyn, Sostdc1, Akr1b1, Arf1, Pak1, S100b, Pygo2, Thbd, L1cam, Psen1, Cntf, Egr2, Hspb3,
Dag1, Micos13, Cdh11, Mpzl1, Erf, Cfap276, Plekha4, Cacnb2, Mpz, Ypel3, Gan, Tcf12, Scn1a, Galnt17, Snph, Arf6, Col6a2, Nfasc, Ikzf5, Bacc1, Hoxd8, Mapkapk2, Sptbn1, Chst3, Cd9
